schnitzler syndrome
Homo sapiens, Harmonizome dataset DISEASES Text-mining Gene-Disease Association Evidence Scores

Set type: disease
Association: gene-disease associations from automated text-mining of biomedical literature
Measurement: association by text-mining

Genes (19):
IL1RN NLRP3 IL18 S100A12 IL32 ANG IL1B TNF ANGPT2 ANGPT1 CRP BTK TNFRSF1B CD27 SAA1 MGP CARD17P LCK TNFRSF11B
